Disease: Ventricular Dysfunction, Right
Species: Homo sapiens
Database: Rat Genome Database disease ontology annotations
Description: A condition in which the RIGHT VENTRICLE of the heart was functionally impaired. This condition usually leads to HEART FAILURE or MYOCARDIAL INFARCTION, and other cardiovascular complications. Diagnosis is made by measuring the diminished ejection fraction and a depressed level of motility of the right ventricular wall.
Identifier: DOID:9000669
Synonyms: Right Ventricular Dysfunctions
Parent terms: is a Ventricular Dysfunction
Evidence codes: EXP inferred from experiment; IEP expression pattern; ISO sequence orthology

Genes annotated directly (8):
- MYLK (myosin light chain kinase): IEP PMID:20035030
- NPPB (natriuretic peptide B): EXP from CTD PMID:16014188
- PPARGC1A (PPARG coactivator 1 alpha): treatment, ISO PMID:22523357
- TNFRSF12A (TNF receptor superfamily member 12A): ameliorates, ISO PMID:23325387
- CREB1 (cAMP responsive element binding protein 1): treatment, ISO PMID:22523357
- CXCL1 (C-X-C motif chemokine ligand 1): ISO PMID:19620882
- NOS3 (nitric oxide synthase 3): ISO PMID:16820570
- LTBP2 (latent transforming growth factor beta binding protein 2): ISO PMID:30213070
